GO term: leukocyte apoptotic process
Species: Mus musculus
Database: Gene Ontology annotations
Description: Any apoptotic process in a leukocyte, an achromatic cell of the myeloid or lymphoid lineages capable of ameboid movement, found in blood or other tissue.
Identifier: GO:0071887
Parent terms: is a apoptotic process
Child terms with annotated genes: neutrophil apoptotic process (3); lymphocyte apoptotic process (32); macrophage apoptotic process (1)
Aspect: biological process
Evidence codes: IEA electronic annotation

Genes annotated directly (3):
- Casp7 (caspase 7): involved in, IEA
- Casp9 (caspase 9): involved in, IEA
- Casp3 (caspase 3): involved in, IEA

Further genes annotated to more specific terms (35):
Akt1, Colgalt2, Lipa, Rps6, Tnfrsf21, Kdelr1, Bcl10, Nfkbiz, Crkl, Itgam, Bax, Siva1, Cyrib, Ifng, Plekho2, Dffa, Fasl, Mir19a, Lmbr1l, Il2ra, Mir20a, Myc, Ripk1, Pkn1, Bak1,
Dnaja3, Bcl2l11, Mir17, Fas, Mir18, Il6, Ebf4, Gli3, Traf3ip2, Il21
